Organism: Homo sapiens
Source: Harmonizome dataset GeneRIF Biological Term Annotations
Set type: biological term
Association: gene-biological term associations from literature-supported statements describing functions of genes
Measurement: association by literature curation

Genes (56):
- APP (amyloid beta precursor protein)
- ATM (ATM serine/threonine kinase)
- BAX (BCL2 associated X, apoptosis regulator)
- BCL2L11 (BCL2 like 11)
- BLOC1S1 (biogenesis of lysosomal organelles complex 1 subunit 1)
- CASP3 (caspase 3)
- CBFA2T3 (CBFA2/RUNX1 partner transcriptional co-repressor 3)
- CCNB1 (cyclin B1)
- CDK1 (cyclin dependent kinase 1)
- CKMT2 (creatine kinase, mitochondrial 2)
- COX4I1 (cytochrome c oxidase subunit 4I1)
- DAP3 (death associated protein 3)
- DCLRE1C (DNA cross-link repair 1C)
- ESRRA (estrogen related receptor alpha)
- FASTKD3 (FASTK mitochondrial RNA regulator 3)
- FOXO3 (forkhead box O3)
- HIF1A (hypoxia inducible factor 1 subunit alpha)
- HTT (huntingtin)
- LDHA (lactate dehydrogenase A)
- LEP (leptin)
- MAPK1 (mitogen-activated protein kinase 1)
- MAPK3 (mitogen-activated protein kinase 3)
- MFN2 (mitofusin 2)
- MT-CO1 (mitochondrially encoded cytochrome c oxidase I)
- MT-ND1 (mitochondrially encoded NADH dehydrogenase 1)
- MYC (MYC proto-oncogene, bHLH transcription factor)
- NDUFA1 (NADH:ubiquinone oxidoreductase subunit A1)
- NDUFB10 (NADH:ubiquinone oxidoreductase subunit B10)
- NME1 (NME/NM23 nucleoside diphosphate kinase 1)
- NOS2 (nitric oxide synthase 2)
- NPPB (natriuretic peptide B)
- NRF1 (nuclear respiratory factor 1)
- OGG1 (8-oxoguanine DNA glycosylase)
- PDE2A (phosphodiesterase 2A)
- PINK1 (PTEN induced kinase 1)
- PLSCR3 (phospholipid scramblase 3)
- POLG (DNA polymerase gamma, catalytic subunit)
- PPARA (peroxisome proliferator activated receptor alpha)
- PPARD (peroxisome proliferator activated receptor delta)
- PPARGC1A (PPARG coactivator 1 alpha)
- PPARGC1B (PPARG coactivator 1 beta)
- PRKCD (protein kinase C delta)
- PTCD3 (pentatricopeptide repeat domain 3)
- RELA (RELA proto-oncogene, NF-kB subunit)
- SLC25A4 (solute carrier family 25 member 4)
- SNCA (synuclein alpha)
- SOD1 (superoxide dismutase 1)
- SOD2 (superoxide dismutase 2)
- SRC (SRC proto-oncogene, non-receptor tyrosine kinase)
- STOML2 (stomatin like 2)
- TIGAR (TP53 induced glycolysis regulatory phosphatase)
- TIMM8A (translocase of inner mitochondrial membrane 8A)
- TP53 (tumor protein p53)
- TRMT10C (tRNA methyltransferase 10C, mitochondrial RNase P subunit)
- UCP2 (uncoupling protein 2)
- VDAC3 (voltage dependent anion channel 3)

Gene set: respiration
